Organism: Homo sapiens
Source: miEAA, miRPathDB GO Biological process mature

microRNAs (2):
- hsa-miR-125b-5p
- hsa-miR-33a-5p

microRNA set: nuclear pore complex assembly
